Relations of Homo sapiens FAM117A in curated interaction databases, through Pathway Commons

FAM117A interacts with AKR7L (BioGRID) [PMID 33961781]; COBLL1 (IntAct/BioGRID) [PMID 27173435]; DYNLL1 (BioGRID) [PMID 33961781, 35271311]; DYNLL2 (BioGRID) [PMID 33961781, 35271311]; DYRK1A (IntAct/BioGRID) [PMID 23602568, 30773093]; DYRK1B (IntAct/BioGRID) [PMID 23602568, 32707033]; HMBOX1 (IntAct/BioGRID) [PMID 27173435]; HNF4A (BIND) [PMID 14988562]; ONECUT1 (BIND) [PMID 14988562]; PICK1 (IntAct/BioGRID) [PMID 26186194, 28514442, 33961781]; YWHAB (IntAct/BioGRID) [PMID 28514442, 33961781, 36931259]; YWHAG (IntAct/BioGRID) [PMID 28514442, 33961781, 36931259]; YWHAH (IntAct/BioGRID) [PMID 28514442, 33961781, 36931259]; YWHAQ (IntAct/BioGRID) [PMID 28514442, 33961781, 36931259]; ZAR1L (BioGRID) [PMID 33961781].